Set: AR 19668381 ChIP-Seq PC3 Human
Species: Homo sapiens
Database: Enrichr library ChEA 2022
Study: PMID:19668381
Set type: target genes near binding peaks of a transcription factor in ChIP experiments
Resource: https://maayanlab.cloud/chea3/

Genes (2803):
SETD1A, CCL20, ELOVL3, ARMC5, BAZ2A, MSRA, SLC16A1, PTCD3, CCDC112, PDE2A, PITX3, AUTS2, GLT1D1, B3GNT6, TMEM60, FANCC, EPHB1, SERINC3, MCPH1, TFEC, MEGF8, SOX21, ULBP3, CSMD3, DEXI,
ZFP91, TCHHL1, ZNF337, NCBP1, CAMK1G, TEX101, OPHN1, GH1, AXIN1, DNAJC5B, PALLD, ELAC1, CMKLR1, ERICH1, TERT, CALN1, MCM6, ADARB2, SERPINA1, FGD1, CCDC51, MMP7, SDCCAG8, ATG10, TIPE3,
DHDH, TMEM39A, NDRG3, CCND1, FCRL5, PTPRD, YRDC, STX8, ADH7, WNT10B, MACF1, RDH14, CELSR2, BRIP1, NTRK3, ABHD2, DISC1, CBFA2T3, RIT2, CHST9, PJA2, AQR, RYR3, IQCE, AK5,
ANAPC13, NEFL, TFAP2A, ABCD3, DEPDC7, EDN3, CNTFR, ADCK2, NPPC, GADD45B, POFUT3, TRIM24, SLC6A2, SIX3, B3GALT6, ANGPTL6, SCN1B, NRF1, DPYS, MAPK15, CDH18, PTER, ANKRD13A, AQP2, NPAS2,
COL5A2, LRGUK, P2RY10, BRD7, PIAS3, WFIKKN2, TIAM1, PLCXD3, HORMAD2, ZFHX4, OAF, SLC29A4, RORC, LEMD2, PRP4K, SMAD6, NCAM1, RBX1, WNT7B, EHF, PRKACG, SLC25A35, CSRP2, NKX2-8, TPT1,
SYT7, SYT10, DSPP, PPP2R1A, ENTPD6, CDYL, FUT9, CLYBL, PHACTR3, HK2, ITPKB, MYH10, MCTP1, CHRNB3, ZNF746, CSF1, TBC1D22A, TCP11L2, ARL14, RGN, SFRP5, EHD4, ACTR2, PTS, TRPM1,
STT3A, ITM2C, ATRX, CPAMD8, EPHA10, MAGI1, WIPF1, BOLA2, UBE2E2, ZNF423, SERINC5, RARB, LHX9, EXOC2, RIMS2, FRMD4A, CHD1, RPL37A, MAML2, NCK2, ADAM7, PIK3C2A, EDARADD, EPHB4, DPYSL2,
MRC2, HLF, SORBS1, APOBEC3F, SLC44A1, SMG7, PSMD7, RSU1, PDGFB, ANKS3, CPEB3, BTBD7, ZC3H7B, MAP7, NADSYN1, POU2F2, ENPP3, TREM1, FBL, CADPS, GBGT1, KIF2B, GLIS1, RALA, ZNF397,
SPON1, PRKG2, PPP2R5E, CCPG1, DYRK2, ATP8A2, PAEP, SULT1C2, RXFP1, MRPL46, FRY, SV2A, STARD5, GPR15, PARD3B, ERN1, GBP6, NXF3, XAB2, JARID2, FUT8, CA8, ELN, BRWD1, ANKK1,
DRD5, GORASP2, SIM1, SCG2, GOPC, SOX5, IGF2BP3, CHL1, LDLRAP1, ZIC1, MSI2, BRSK1, NPHP1, PPP4R1, TANC1, NHLRC2, PIK3R5, TRPC5, JAKMIP2, CPXCR1, LRP2, TMEM121, BACH2, NFYB, PXK,
C1D, OR4A15, OTUD6B, PRKDC, CPNE8, CORO2A, TBC1D4, TRIO, VCPIP1, SPATA21, TNNI3K, DNAH7, AHRR, MYCBP2, B3GALT1, OPCML, STT3B, NR3C2, GALM, GNB1L, THRB, ADORA1, TSNARE1, DHTKD1, XPO6,
HS6ST3, LONRF3, EPS8L3, DDX47, AHDC1, PEG3, LDLRAD3, EPHA4, DPP9, PDE9A, APPBP2, GPR87, SLC12A8, TTC21B, CUL3, N4BP2, NAGPA, SRP54, CD9, ARHGEF10, PANK1, SMC3, GNA11, MCM10, KCNG1,
FZD8, SLC6A9, USP9Y, RECQL4, CRISPLD1, LPA, SP110, MTR, PLA2G4F, WNT9B, ITGB8, GNLY, TCF3, TARBP1, WNT3, LPO, COL12A1, KIF9, PPP1R14C, IRS2, KNDC1, TAS2R42, FBXL17, ARHGAP28, OR2B11,
MAPRE2, TMEM11, PHACTR4, ST7L, CMBL, ZNF250, CASZ1, SORBS2, KCND3, SSX2IP, PDE11A, OR1J1, SMTNL2, LPIN3, SP8, OPN5, DMXL1, SPATA17, GMDS, RNF14, SOX9, OR2S2, MVK, DPY19L4, SMAD5,
LASP1, OXT, UBE2F, HIVEP3, ACAD11, WDFY2, MAF, SMG6, STS, NFIB, USP40, UBE2E3, ACACA, POLE2, CYB5A, RFX2, RAP2A, GFRA2, APBA1, TJP3, RGS12, USP12, TMPRSS2, ZNF496, DAB1,
GPM6A, KSR1, SLC25A21, ZWINT, LAIR2, ROR1, PDCD1, NRXN2, GALNT17, FKBP9, HDAC4, MBD5, ABCB1, APOL3, SLC26A1, THSD4, PODXL, ITPKC, TMEM62, SNAI2, INPPL1, RNF38, ARL16, VPS33A, UBE2L3,
BCKDHB, ABCC1, LDB3, MYO9B, GRIA4, CNOT4, AKAP14, SOCS1, DSCAML1, TNK1, TNPO2, CHERP, PHF20L1, DNMT3A, CACNA1A, UBE2R2, PIM3, PMP22, AP3S1, PLCG1, SIX4, EGF, GSG1L, MDFIC, RORA,
AKT3, IRX3, ASCL1, DAPK1, PIGG, EIF2B5, FOXL1, ERBB4, ZNF326, PRDX5, ARFIP1, PKNOX1, ZMIZ2, SPATA16, NHS, TYW2, TMPRSS11D, MRPS34, DNAI2, GAN, VWC2, PCSK6, ELOVL4, IGFBP2, FER,
GPRC6A, PAPPA, HOMER1, CNKSR3, ZNF407, ST7, DKK3, SBNO2, USP10, CD46, TRPC3, CHML, SERPINA12, PLCE1, SYT14, APCDD1, LHCGR, KBTBD11, HHLA2, CCNJ, ITGA2, GRIA1, AP3D1, P2RY6, ZNF71,
QTGAL, NEDD4L, FAIM, CTNND2, BAG1, RELB, POLG, PKNOX2, UPF2, IL1RAPL1, CPEB2, PAH, KLF13, PRKCSH, CWF19L2, ATF3, KCNH2, INHBB, MAPK8IP2, SPAG1, AZU1, OR8S1, QRICH2, LANCL2, TULP3,
CREB3L1, DHDDS, DZIP1, PRKCH, FRMD6, FAM53B, IL1R1, AP3B1, SERPINC1, WNT5B, CD38, GTF2A1, BZW2, ZBTB46, ADAMTS12, PIP, UBASH3A, TSR1, DVL3, RASGRF2, LRRC36, CRY1, LEF1, PDZRN3, RASSF8,
KCTD1, GAD2, SYN2, SRCAP, RPS6KC1, NUCLEOLIN, HFM1, UBL3, NUFIP1, MCM4, CAPN9, SLCO6A1, ADD2, PDE4D, SNRK, CENPO, TBC1D24, NFAT5, DDX52, RPH3A, ZDHHC7, WFDC8, PRKAR1B, MAD1L1, TNS3,
CTNND1, CALM1, MAP2K7, FRS2, LZTR1, WWC3, CAMK2B, CDS1, RGS3, PDCL3, HOXA10, TMEFF2, UBAP1, TAGLN3, LAMA2, MARK1, COPS7B, LENEP, TRPC4AP, TCHP, FOXK1, TAC4, COX6A2, SND1, DGCR2,
PRDM11, SYT1, HSF2, ADAM15, VIPR1, UGT2A3, ZSCAN22, VPS39, RNF150, PAX6, SLC35B4, RAN, NFATC1, WDR75, IL1R2, CPLX4, RBBP8, TEX261, ARPC3, BMI1, DNMT3L, ZBTB43, SURF4, PPTC7, CDON,
TCFL5, PAG1, LMX1B, GSG1, PARVA, TCP1, CASK, MYOT, PAPSS2, WDR64, RTN4IP1, POMC, GNB1, LETM1, TBL1Y, SATB2, SAXO6, LRRC3, TYSND1, KLF12, KCNG3, LONRF1, PSMD1, HSD3B2, UTP14C,
ALMS1, MEGF11, SLC15A1, FCHO2, FMN2, SAMSN1, SENP7, MBOAT2, SLC32A1, PIK3C2B, OR4E2, H6PD, UBE2M, PHACTR2, PDK2, MEIS2, IL20RA, SSH1, GP5, EMID1, MCTP2, ARL4D, NUDCD3, ABCC4, NTNG1,
FNDC3B, NIPBL, AP2A1, PDIA3, CDK5RAP2, MASP1, MRPL21, DOCK2, P4HA3, FAM53A, MRPL18, OSBPL5, DPP6, SF3A1, AKR1C2, CPNE2, SAMD4B, NUP210, PML, MLLT3, EDEM2, ZNF557, SSBP4, COQ10B, FARS2,
RNGTT, IMPG2, CA10, CA13, SACK1B, LCE2A, DEDD2, DGKB, MSX1, MAP1B, NID2, KIF6, ESPN, STAT1, SIRAL2, PLTP, SH3BGR, KLHDC7A, CHAT, TRIM58, FZD6, FRK, HIF3A, ARMC1, SLC41A1,
TGM2, FOXJ3, ZCWPW2, SH3BP2, GNAI2, ALX3, ZBTB2, RBMS3, CACNG2, TMEM64, GATA4, RAB8A, DHX33, TBX2, CCR9, PINX1, PLB1, AFG2A, NGLY1, RLF, ARSG, CPNE5, PPP2R5C, TNFRSF11A, CHRNA7,
CENPP, PSMA1, LTK, EXOC4, BACE2, MAP3K5, TM4SF20, ZIC4, CHRND, DENND1A, PICK1, MRPL23, CYP19A1, GTF2I, ZBED5, SLC30A1, TTC8, TTN, ZBTB7A, PPCDC, MYPN, KREMEN1, GALNT13, DGKD, CTAGE1,
MPPED1, ADAMTS15, SLC25A10, MYT1L, SYN3, KALRN, CEP55, LOC400499, EPHA7, TMEM132D, EGFR, EEF1E1, TNFRSF10B, IKBKE, ZIC2, MBP, SNX13, KCNV2, TEAD3, ENG, MAGI3, BLK, SMARCA4, TMEM69, FRRS1,
SEC11C, PCDH9, MYBPC2, PEX5L, ATXN10, AP2B1, LUZP2, ATP2B3, DSG2, PCDH17, UQCRQ, SP3, GABRA1, FBXO15, MARVELD3, ZIM3, MYO1A, CLEC4M, EPHA3, PROX1, SVIL, PTGIS, RNF183, INSIG2, GUSB,
TDRD10, GRM3, PLAT, SLC17A6, SYT2, PPP1R16B, CCDC6, CRB2, CCNF, NDUFC2, RNF34, VSIG4, SLC26A7, TTC29, ROCK2, UBAP2, MTHFD1, DBH, GNAI3, MPP7, PABPC3, TLE4, ACTA1, SPTA1, MICAL2,
PKD1L2, RFC3, KDR, CYP2J2, ADAM29, CDKN2B, DUSP18, STEAP3, CDC25A, FAT2, FOXP1, PSPH, GLIPR1, PGPEP1, ZNF273, MAP4K5, G3BP2, RGS7, INA, GABRA3, PAX7, LUC7L, OGDH, PRDM16, VTCN1,
CACHD1, MAN2A1, MTMR9, PTGES, LILRB1, PRDM13, SVOP, DNMBP, AZIN1, TPH2, DACT3, CAP2, NTF3, CD40LG, GRIN2A, WDR4, CDH15, VIPR2, IL36R, SLC37A2, DERL1, TRERF1, AKAP12, PLSCR4, TXNDC5,
DOLPP1, TIAM2, CCHCR1, B4GALNT3, PMS1, ARID1A, SLC37A1, KLHL11, GALNT2, RHOU, FRAS1, SMYD3, STK32B, MLC1, SNTB1, LGR6, RUNX2, PRKCE, KRTAP11-1, HSD17B3, STXBP6, BAMBI, KCNK12, MRPL14, COBL,
FXYD3, GPX7, HLA-F, SIN3B, SDC1, SAMHD1, BCLAF1, HTR1E, TAF1A, POU3F1, IRX4, PTPRR, LRRTM1, SNAI1, PNN, ZPBP2, ANKRD9, IGSF9, GRIK4, SUPT5H, CACNA1S, GRM1, ABL2, LDHB, WAC,
VAC14, COX7B2, IGF2R, PACS2, NR6A1, SPIN3, SLC18A1, RASD1, CTTNBP2NL, CPLX2, SAMD13, OXCT1, SOX2, ZNF804B, BTF3L4, CSNK2A1, GRIN3A, EDNRA, OLFM1, FAM120B, FAM110C, ATF2, DNAH1, ISYNA1, CACNA1C,
KIF21B, TBC1D5, MGAT3, ANXA4, NNMT, GLUL, ELSPBP1, FOXP3, HIP1, PLEKHG3, AP3S2, FBXL18, GALNT14, ZNF217, CELSR1, CMTM8, SLC13A3, SCN2B, CCNJL, EPB41L4B, DIAPH3, CLN8, TSPAN33, ELAVL3, MYCBPAP,
RICTOR, STX10, PTPN21, ISL1, IFNW1, LRRC18, WWOX, SWAP70, ANP32A, AASDHPPT, ERGIC1, ATP6V0A4, DICER1, NEK6, OPLAH, CCR7, CD1E, SLC19A3, SERPINH1, RASGRP3, PENK, GALE, YTHDF2, NUDT12, FAM9C,
KIF25, SH3D19, NPAS3, VAPA, KIDINS220, CNTNAP2, ABLIM3, GLTP, ASB2, MAP2K1, GNE, PNLIPRP1, PITPNM3, KHDRBS2, CKM, TUSC1, INHBC, TRHDE, FLT3LG, DIP2C, ABCA10, COL4A1, ID2, AKAP13, GPR158,
KCNH5, NEO1, EVI5, ENTHD1, DAZAP1, PPFIA1, CNTNAP5, MAPK4, HOXA11, SLIT3, CBLC, SSR4, DYM, ADAMTS17, GLB1, APBA2, IFT80, CDH22, TMEM117, POU4F3, STAB2, KCNMB2, ALLC, MELK, ARHGAP27,
CDH11, SIPA1L3, SULF1, TRIM35, ALDH1L2, ZBTB26, IL1RAPL2, LIPH, DNAH11, TMEM71, DBX2, NHSL3, MEI1, FBN3, PRG2, PIK3C2G, CIT, PCMTD2, MARCO, NEGR1, LRRC3B, RTN2, HAAO, CDH19, MAP2K6,
AR, ARL5B, HM13, PSD3, SCN7A, ZFYVE27, SDK1, RAB18, SDK2, USP25, PGAP1, DOCK1, PLXDC2, PPP2R2C, NEDD4, HOXA13, CACNG6, BMP8B, RAPGEF1, FBXO25, PBX1, SLC30A6, ARHGEF11, MEGF6, ABTB2,
IFT70A, DZIP1L, REXO4, CDH1, ELMO1, VEZF1, DACH1, SNAP29, ARHGAP24, DTX1, NLGN4X, CACNG7, SOX17, STX7, SP4, TGFBR3, ANXA3, EPN2, SREBF2, PMVK, CRISPLD2, SEC14L4, TM6SF1, HBS1L, DR1,
TAC3, VPS53, NMT1, GTF3C1, SH3GL1, ACBD3, DGKG, TRPM8, CCNL2, RGMB, PITRM1, PLEKHN1, ANKRD55, RIMS4, ANKRD12, DUSP9, CDH4, TNFSF13B, TCF15, FRMPD1, SLCO5A1, HAPLN2, TPST1, THBD, AOAH,
ZDHHC16, NAV1, HSPA2, ROS1, ASB14, USP20, SPRN, NRG3, KLHL15, ZNF230, PITPNB, MTDH, KCNK1, SRP9, PAX2, ZFYVE16, ADCY7, FGF14, PBXIP1, PRMT3, SLC25A46, RET, EPHA5, TIFA, SEC24B,
ATP6V0A2, PTPRF, BOC, IRX6, WNK2, TAF4, STK24, CLEC4E, DMXL2, CHST8, RPS13, CTNNA3, LAMA3, DLL1, HMG20B, MXRA5, ECEL1, NKIRAS1, TPO, ARID2, NARF, TRAP1, NRG2, PXN, TRPM7,
DRC8, DNMT1, SKI, ZNF652, WEE1, PTPN11, KCNT2, DNAJC1, TTYH3, NR5A2, KCNB2, SEC24D, PACSIN2, PLOD2, THBS1, MRPS2, WBP4, ZNRF4, SMG5, YY1, C1QTNF7, ZBTB12, KCNC1, SRD5A1, NRP1,
PLAA, RAC3, BIVM, RD3, SMPDL3B, GABRB1, CD22, FOXQ1, SLC25A26, SLC35F1, TLE1, SLC39A11, PKIA, MYLIP, SAMD4A, UST, FLI1, DNER, GRHPR, TSC22D3, LHFPL3, NT5E, TMEM134, EXOSC6, CPNE4,
MARK4, CAPN10, PTK7, ZIM2, TAF12, CTBP2, LAMA4, PRH1, MCM3AP, MEPE, CBX4, SLC25A34, NETO1, KIAA0513, SLCO1C1, ATM, MAN1C1, FUZ, SYCP1, ACO1, FYCO1, THOC5, FGFR2, JMY, ARHGAP29,
TNS1, LRP1B, ABCB5, DCC, PHF13, SAMD11, DGKI, ST6GAL1, UPF1, DBN1, SLC6A1, DPYSL5, TMEM26, NFIA, FRMPD2, RAB33A, CACNA2D3, TMEM132B, FARP1, RASAL2, AMOTL1, IFT81, ZNF148, MGAT4C, EPHA1,
EFNA1, COLEC11, NAGK, KIF7, GULP1, CDC14B, MAP2K5, RAB31, PHACTR1, GH2, LRBA, SFRP1, PIWIL1, CEP170, ZFPM2, RPS6KA4, IWS1, CD209, AQP9, TMEM102, MTHFD2L, DUSP7, BTC, BMPR1A, NFKB2,
MITF, FOXP4, SNTG1, CBX8, DRD2, CDH10, ANKFY1, ATPAF1, KIAA0753, CSMD2, PAPPA2, FBXL16, TRIP11, FBXL7, RANBP1, ATP2B1, MCL1, ZNF787, EIF2AK3, SPIN1, LIMD1, DSC3, ACACB, FOXB1, KLHL10,
KLHL13, SH3PXD2A, KCNA4, MRPS14, WDR19, AGBL4, TBC1D13, PTGER3, NFAM1, MTX2, SORCS2, GPLD1, RUSC2, CNTN1, KCTD15, NRTN, CDH13, ELMOD2, MBD2, DNAH9, MRAS, ZNF221, EPB41, NOX3, MSX2,
DHRS3, GSTA4, GRIN3B, PABPC1, ATP6V1B1, ARL4C, PRDM14, PDCD7, LRFN3, NIN, ATXN1, HSPA14, GREB1, RAD54B, TOM1L1, DLG2, VEGFC, F13A1, ZNF618, RDM1, QDPR, FHIT, MTIF3, ITGBL1, SERPINI2,
SLC16A5, ZHX3, WWP2, NOL4, FAS, MYO1D, SHKBP1, SPCS3, TG, SGIP1, PRB1, CNTN5, ITSN2, GDI2, PTPN14, CD24, SLC2A9, KIRREL3, SLC26A3, FJX1, FGF1, LHX5, TRAF7, GABRD, TNRC6A,
INPP5B, PRR5, DUSP5, DNAJB12, STRN, SLC6A6, DDB1, ALDH5A1, ZMAT3, ATP2B4, CAMKK2, SYNE1, PCSK1, PRODH2, ADAMTS18, CAMK2D, ANKFN1, SDC2, ROBO2, ZFHX2, ROR2, WNT3A, DYSF, DCDC2, COL18A1,
VCL, CDC42BPA, TRIM31, HUWE1, DES, SSBP2, ABR, KLHDC8B, SLC25A18, PCTP, ABI3BP, LYSMD2, BATF, MYB, PITPNM2, ETV6, XKR4, PIGL, TTBK1, PADI2, CEP135, ERCC5, TEKT4, RIMS1, MYH9,
BPGM, CRHR1, TAP1, KLHDC8A, BCAS3, ZFP30, CHST1, PCDH15, MCOLN1, ISL2, STIM2, GAS7, PHLDB1, LY9, GRK5, ASTN2, PARD6B, SLC25A13, MTUS1, PARP6, NLGN4Y, SORCS1, HOXB3, ZDHHC2, SRRM2,
ZNF266, TMEM154, ADAMTS2, EN2, NOL10, NRG1, ISG20, ACIN1, SNRPF, BTN2A2, PIK3R2, KLHL6, MAP2K4, COLQ, ZNF792, ING1, CYP46A1, LRP8, ZNF229, KCNK9, RAP1GAP, SGK2, TOPORS, VEGFA, TMEM160,
PARP11, ELMO2, PMS2, DLK1, MDM4, HTR6, DCTN6, CCNE1, RAP1B, TRIM7, PRDM7, ETNK2, SPRY4, ACSL4, PPARGC1A, LONP1, GPR25, GOLGA4, HS3ST3B1, PLEKHA7, CREG2, ARAF, SYK, MTMR4, PAM,
VDAC2, HMGCLL1, ATF7IP, PRKCZ, DDX31, ARHGAP21, ELF5, PLD4, CACNB2, HMGN4, IL12RB1, OVCH1, GBX2, DPP10, RPP21, SENP1, CC2D1A, UBE3C, RUNX3, BNC2, WDR86, MORN2, DNM3, ZNF683, PAFAH2,
MAN1A1, ZBTB35, AMPH, FADS3, RABEP1, SPRR3, WFDC2, POU3F4, SLC25A15, ENPP4, ADCY2, GPC6, RCOR1, SRPK2, PLEKHA8, ACAD8, CA4, UBL7, PRKCA, HEXA, CTSC, FEM1C, DBR1, RNF168, CRADD,
TLE6, SLC26A5, PPP1R9A, MPHOSPH10, COL21A1, ITPK1, SAR1B, MAFA, TFAP2D, ATP2C2, CREBBP, LAPTM4B, FBXW11, ATP11A, FBN2, PMPCA, GPC5, ITCH, TMTC1, EPC1, SH3TC1, PPP3CA, TFAP2C, ATF6, YTHDC1,
TFEB, DNAJC17, NFASC, PARP4, RIN2, MYO3A, SUPT3H, ZNF517, MORC3, CARD11, ALKBH3, PHLDA3, MEF2D, ITGAE, DDO, DIAPH2, PHF21B, NAALADL2, RPL7, EBF1, TTC7A, HRH4, CD70, PDIK1L, ARL13A,
SAP130, ARV1, TRIM25, TLE3, UGP2, RBM28, LOXL2, ATOH8, TMEM67, PDYN, BCL2L1, PSMF1, POLE4, ADRA2C, COL5A1, FOXE1, ECT2, INPP5A, AFF2, TRDMT1, HTR4, NEFH, MAGI2, MPPED2, CYBA,
ATP8B4, SERTAD3, AGPAT3, MAPK11, XRN2, TRPV5, NUBP1, PRKG1, SRP68, RSBN1L, ONECUT1, VPS41, ABLIM2, ATP9B, NCOR2, SLC23A2, PARP14, LCN1, PTPDC1, ZNF436, HOXD11, SCUBE2, RHOF, NXPH3, CNNM1,
TCERG1L, UGT8, ECE1, NRXN1, KRT81, CDH23, WNT11, PAX9, BUB3, CCDC38, MYBBP1A, LETM2, MMP16, SLC38A2, DYNC2LI1, ABL1, SLC13A5, UNC45B, POU6F1, UGT2B10, RYR1, LMO2, MORN1, NCOA1, LRRC41,
LRRC7, ADCY5, CETN3, MON2, MAGEE1, CABLES1, SNTG2, PLD1, FNBP4, HLA-G, ZXDA, OR4X2, PUM1, ANKRD30A, NME3, GPR4, SLAIN1, SPINK5, AMFR, SLC8A1, PTPRN2, FFAR2, GALNT9, SLC6A11, MORC2,
CD1B, SOX6, NSDHL, DLGAP1, ROCK1, DHRS12, SPRED2, BBS2, RPL21, DTWD2, RHOJ, SCAMP4, ZIC3, EPHB2, RASGRP1, PTPRT, SCARA5, CLEC4G, ZNF114, ARHGAP5, ARRDC4, PLXNA2, TSHZ2, SLC43A1, CCDC42,
STC2, AIFM1, OR56A3, ONECUT2, CLMN, ADAMTS14, POLD3, CC2D1B, PECAM1, ATP1B3, TLN2, PIR, MYOM3, GLYCTK, PRPF38B, SLC20A2, IL17RA, AGPS, RBM12B, MARCKS, ZNF365, TBC1D9, SLC6A5, IL21, SGPP2,
ZNF222, SMAD3, ZNF219, RYR2, TSPAN7, BCL2, NEB, PHF21A, RASGEF1B, TNFRSF21, MMP3, CACNA2D4, ABCA4, FBXO16, ALOX5, HADH, LEPR, PRDX4, ARHGAP6, VTI1A, SNX12, ANK3, MBD3, NIT2, ZMIZ1,
LRRC8D, NOM1, CLDN14, CMIP, NMT2, TRIM33, FBXO34, ASCC1, PACRG, SKAP1, ZFAND2A, TCF7L2, PRTG, NUTF2, HTRA1, TFRC, PARN, PRTFDC1, CEBPZ, NKX2-2, ANKRD10, ABCA13, DOCK5, CEACAM6, NPNT,
RABGAP1L, STX6, CDKL1, CSF1R, ARHGAP8, ARFGEF2, ACVR2A, ZNF596, SYNGAP1, ADAM22, ZFYVE26, IKZF2, CLDN10, RALGPS2, KPNA6, AZGP1, SLC25A32, MTAP, CNTN3, CORO2B, OR6K2, CHSY1, RAB11FIP3, KIFC1, DAB2IP,
GSR, GNAS, DLG5, DIRAS3, TMEM38B, METTL9, SH3BP4, PDCD6IP, CHD3, BAZ2B, BRD3, SPATA6, GYS2, MID2, OR4A47, PLA2G5, ARL13B, ERC2, SCHIP1, EFHC1, EML4, IQGAP1, PHKB, KCTD12, MGAT5B,
SCN5A, GRM4, NBEA, PGK1, ZNF703, IRX1, TTLL4, SLC4A10, SMOC1, MAP3K10, SGCZ, PAQR9, DOK2, ZNF639, KRT80, C1QBP, ZNF630, PAPOLA, SCN8A, TSPAN9, GAL3ST3, ADAM19, GDF9, VPS37C, USP13,
COL6A1, LRRFIP2, COL23A1, EHBP1, MAP6, TAS2R14, CDK10, MFHAS1, RAB27B, RAB8B, RBM19, DDX18, RNF32, CBLN4, LRRC28, LRRC1, MECP2, ZNF585A, DRD3, NOX5, RIC8B, FERD3L, NAV3, ARIH1, EDA,
CNGA3, NEK11, TFCP2L1, SERPINB9, AFTPH, KERA, RAP2B, NR1D1, RGS13, TMEM126A, COL22A1, MYO1E, DMBT1, SOCS3, GLIS2, RANBP9, CHMP7, PCDH1, LDHA, IFIT1, GNL1, MAPK6, HPCAL1, HOXC9, SLC35H1,
PFKFB3, IMPG1, DOK6, TNFAIP6, CACNG1, FOXP2, ZNF319, KRT33B, CCDC74A, UBE4A, APOL4, LSM7, ARR3, TBX21, ARX, USP37, CCNA1, NKX6-1, GMEB1, TIGD6, SHROOM2, FOXF1, TRAM1L1, PPM1B, PUS1,
MYRIP, TMC6, CD69, TRPV3, PPEF1, AGTR1, USF2, MATN4, ARMC9, SPARCL1, TMEM44, QRICH1, CPAP, STARD3NL, SPATA20, XKRX, ALDH1B1, EXOC6, PDSS2, PCBD2, TBC1D15, ELF3, MGMT, EMB, GAS2,
CDC34, LBX1, APC, EDN1, DDX10, FRMPD4, CUL1, ARK2C, ADRB1, PEBP4, CYP3A7, FGF18, RTP4, CBLB, BTBD9, TUSC3, RPA1, METRNL, RPRM, KLHL2, RNF4, TXNRD1, TRPC1, HTRA4, ARL8B,
ACOT7, EFNA5, ZC3HAV1, GRIK5, CALD1, HS3ST4, KLK3, ICOSLG, LMX1A, MGAT4A, FSTL4, PTGFRN, PDZD8, ABCB10, MSH3, PIP5K1C, PDZD2, NUFIP2, TMCO1, TMC1, PDE10A, BAALC, TNK2, ZFPM1, CACNA1B,
FOXK2, NOVA2, DYNLRB2, SLC7A14, CYFIP2, FAM120A, COPB1, AP2A2, PRMT2, HPCA, OPN4, ALDH1A2, CLPX, SLIT1, NAV2, PAXIP1, GNAL, EPM2A, ADAMTS16, MGLL, ZBTB16, ATP1A3, TMC2, DMC1, SARDH,
NTNG2, OTUD7A, USH2A, AFF1, PRRX2, OLFML3, RASSF1, CYLC1, NCKIPSD, ZDHHC11, EDEM1, PAIP2, ROBO1, TYW1, RPP25, AQP12A, RAD21, BTBD8, LGALS3BP, RAB14, CLTA, COL9A1, MCF2L, USP32, SLC27A3,
PCGF3, HS6ST2, SRPX, VWF, SLC5A11, RRAGB, KATNAL2, PTDSS2, NDST4, PDGFRA, COL4A5, DTNB, ANKRD53, GNAO1, BRD8, IBTK, MYF5, TOX, CPB2, FLNC, KIF13A, ASB12, CSMD1, PTPN4, NR2F2,
PLEKHA1, SHF, PLAG1, NEBL, AKNA, SPPL2B, IGF2, MCC, NR4A1, PSMD14, SLC1A3, ST6GAL2, TMEM108, BRD4, MIPEP, SPRED1, NPY1R, LPP, ACTC1, TSGA10IP, GALR1, LIX1L, PTPRM, FBXW8, IRX5,
WASL, HAS1, RAI1, OR1K1, PRDM12, GPR137B, KRTAP20-2, ATXN7, VEZT, BTRC, MORC1, SCNN1A, PGRMC1, TTC3, KCNIP4, PCDH11X, OR1E1, UNC93B1, PAK1, RREB1, CDC27, PKHD1, HOXC13, TCF20, BCL2L11,
OPRD1, KDELR2, CPT1A, CLDN3, ZNF589, PAQR8, SLN, WDR41, SMURF1, CPNE1, SFMBT1, FGF12, MYO9A, TRMU, ZFP36L2, AFF3, WARS2, RPLP1, KCNJ6, TNFSF18, PSMD12, CRTAM, CYP2S1, SLIT2, NR0B1,
ACSL6, RIPK4, INVS, IGF1R, STOX1, DIO2, CYP26B1, OR2T11, TNFRSF11B, TSSK6, WDR47, EIF1AY, TP73, BARHL2, MATN2, NPC1, POU6F2, PRKAG2, SCARB1, ANKMY2, GABBR2, E2F8, LCMT1, CHPF, HMX2,
FOXD1, WDR26, OR10J1, PPIL4, SBF2, GJB4, NKX2-3, SCN10A, CIMAP1C, SGCD, PARD3, KBTBD8, RAB6A, SPG7, CAMK2N2, DACH2, LHX8, GSK3B, RAC1, RNF138, DRD4, HPCAL4, PRDM15, SLC39A8, BRMS1L,
NCALD, DRC9, ANKRD28, RBM6, ATP10A, LAS1L, FRAT1, BAIAP2, GRB10, PDE7A, PPP2R2B, ETS1, MAP1LC3C, MED25, RABIF, TECTB, RP1L1, RIBC2, FRMD3, SAMD12, ACBD6, HS2ST1, FOXL2, SPAG16, CLCN7,
ARNT2, ANKRD18B, GMPR, LHFPL4, SERPINB1, SLC2A1, ZFP41, NME6, GRID1, MYLK, DSCAM, ASB7, RASSF5, TMEM43, MID1, SLCO4A1, MMP28, FASTK, RPS6KA2, PCSK2, CACNA1G, PASD1, MBNL3, SLC1A2, CABIN1,
PPARG, F9, FHOD3, FBXO9, CBX2, PPFIBP2, ANKRD13D, SLCO3A1, CD82, CD36, NOS1AP, ADRB3, YTHDC2, CCND2, FRMD5, CCK, MAGED4, IKBKB, TMEM63C, PRPSAP1, PRKD1, THADA, TFAP4, LEMD1, PISD,
GNA13, CITED4, RNF2, ALDH1A1, CDH26, IGSF11, UTRN, CAPN3, MYOM2, ACTN2, PER2, SOX11, MAN1A2, TWF2, LONRF2, TBC1D7, RTP1, SF3B5, TNIK, SEC61G, GP9, ABCC3, CDC42EP4, NUP50, POP4,
CRELD2, KCNK18, MFNG, SMARCD3, UVRAG, PDZD4, EXT1, CNIH3, STK33, SCP2, OLFM3, GAB1, SAG, UPP2, TMTC2, PDE4DIP, HDAC5, SCRN1, GRM7, HERC2, UGT2B17, PCSK5, IL27, CNR1, BNIP3,
COL6A3, XPNPEP1, KIF5B, SRD5A2, BTG3, PTPRC, OR5V1, HSPA9, BARHL1, HSPB3, HSPA12B, CAPS2, MAGEB18, ZBP1, GALNT6, PPARA, TASP1, SPAST, EPS15, FAM107B, CLTB, CALB2, IL17RE, RHOBTB2, ERGIC3,
LRRC37B, SOX8, SPR, SLC22A2, CACNG3, GNG7, IQSEC1, SUDS3, IGBP1, ITIH5, EPS8L1, WFS1, ZNF253, FGFR1, KCNQ1, NCOA3, TREML4, MAD2L1, EPS15L1, SLC9A5, CAV1, COL4A2, KSR2, WDSUB1, FABP5,
FATE1, C1GALT1, ZNF695, ST3GAL3, TCERG1, LHFPL2, CYP4A11, NTN1, NEUROG3, P4HA1, VANGL1, ZIC5, PKD1L1, CATSPER3, CD163L1, NCOA2, COMMD6, ESF1, FBP1, ADRA1D, ATIC, NTRK2, HCN1, RAB6B, FOXB2,
ASB13, SNAPC3, PRIMA1, SPECC1, XKR6, LIM2, ZBTB45, IRF2BP2, PIK3R3, GFOD1, TTC22, EREG, LIPE, ANK1, DIO3, EPB41L5, ADORA2B, LDB2, BMF, TTC27, ANKRD13C, POFUT4, PPIL2, AP1M1, GABRA6,
MSN, GPR65, ZNF202, MYO5A, BBX, GPNMB, NXPH1, RGS6, PIK3R1, ADCK5, PPP1R12A, MSH4, ZBTB9, PDGFA, TOP1, ST6GALNAC3, PKN1, POLA1, NRCAM, RCN2, NDUFA3, TNRC6B, HEY2, SLC10A6, ENO2,
PDLIM5, LIN7A, KIF13B, COL8A1, GPHN, AASDH, SSH2, HERPUD2, PTPRE, EIF1AX, SH3BGRL, MPP1, COL28A1, KIFAP3, ZNRF2, CCBE1, SORL1, UBE3B, HABP2, IRF4, SLC4A7, ZDHHC14, MAP3K4, RFTN1, AKAP7,
CD226, ACTRT2, CHD6, RAB11B, CAV3, VAV3, EPSTI1, OR9Q1, CDH2, CD2BP2, BRD1, SLC7A1, OR10S1, MOS, GPD2, CRTAP, USP8, ADAMTS20, DNTTIP2, SP100, TPD52, IGFBP5, TRPA1, INSR, PTP4A1,
SLC1A1, ZFYVE28, FAF1, CD7, DEPDC1, RGS9BP, ZNF549, PFKM, R3HDM1, EBF2, CYB5R4, MGRN1, ELP3, PEX26, QTMAN, KIF2A, KCNIP1, RXRA, ESRRB, LY86, LSM5, ATRN, TBL1XR1, IRF1, ZKSCAN1,
NID1, TREH, NELL2, SH3RF2, RAPGEF4, IPO4, SNX5, VAV2, SLITRK5, CRABP2, WAS, ZNF77, BRCA2, UNG, DUSP1, DBNDD1, TACC2, RPE, IMMP2L, TLR5, MYO7A, PCBP3, CDYL2, TNFRSF8, CEP164,
CRKL, EXT2, GLI2, EEF1A2, P2RY14, PTPRK, PRKD3, GLRA2, SETD3, DMD, STX4, PAX5, RAB17, ZNF684, SLC19A1, EPN3, MSH2, TLR4, HSPB1, PITPNC1, COMMD8, RPS6KA1, KCMF1, RASGRF1, PADI6,
IRF2, CADPS2, SLITRK1, DDI2, TBX1, CHN2, SUMF1, MINPP1, SIGIRR, PITX1, TTLL5, OSBPL3, TNFRSF1A, TSC22D1, SLC18A3, PPM1L, LMO4, EXOC3, SOX10, APBB1IP, APP, PSAT1, CPZ, KCNK5, CNTN4,
WDR1, PELI2, ANKRD11, RGS16, SPAG6, NCOA7, GRID2, OR4D1, ALDH3A2, SKIL, FZD4, HMGA2, AMIGO1, RHBDD1, ZMAT4, NELL1, CRIM1, ST6GALNAC5, CNBD1, SMARCC1, FIBCD1, LBP, CHRNA3, LHPP, HLCS,
PTCH1, MDGA1, NBPF1, CTNNA2, RHCG, SBK1, ATP6V1E1, SHROOM3, CAMTA1, EPAS1, TIPARP, FZD10, TLL1, ELK1, STARD13, PGM1, TBCC, SPTBN1, CD96, HMCN1, GMFB, PHYH, FGF9, RAB3C, CSPG4,
CCKAR, MCF2L2, MEOX1, LIN28B, FBXO10, HPSE2, CHD2, TLN1, RARRES2, EARS2, HSF1, DACT2, ILKAP, EFNB1, CYP7B1, SPPL2A, OBSCN, CTXN3, TAOK1, PSMB2, MMAA, GNB4, SMOC2, ADCY8, TSPAN15,
PREX1, TBC1D16, SVEP1, CUL5, FZD3, RCL1, DNAH8, TPX2, CAPZB, SST, RAB1A, RERE, CTNNB1, ITPR2, B3GALNT2, BCOR, RHOBTB1, SLC2A13, TIMM17B, DHX15, PRPF8, NEFM, ANK2, ARL2BP, SULT2B1,
L2HGDH, ATP2B2, MAML3, ASTL, GLI1, MEF2C, GOLT1B, HIBADH, BCL11B, ADD3, COMMD4, CHRDL1, PRG4, GRM8, RASGEF1C, MEA1, KCNT1, DDHD1, B4GALT5, ALG6, ALDH4A1, ST18, RPH3AL, SUFU, ZNF396,
GFRA1, DHX34, STATH
